# carnosine biosynthetic process

Organism: Homo sapiens
Source: Gene Ontology annotations
Aspect: biological process
Evidence codes: IBA biological aspect of ancestor; IDA direct assay; IEA electronic annotation

The chemical reactions and pathways resulting in the formation of the dipeptide beta-alanyl-L-histidine (carnosine).

Genes annotated directly (1):
- CARNS1 (carnosine synthase 1): acts upstream of or within, IDA PMID:20097752; IDA PMID:24891507 | involved in, IDA PMID:20097752; IEA; IBA

Identifier: GO:0035499
Synonyms: carnosine anabolism; carnosine biosynthesis; carnosine formation; carnosine synthesis
Parent terms: is a amino acid biosynthetic process; is a carnosine metabolic process; is a carboxylic acid biosynthetic process
